Organism: Homo sapiens
Source: Enrichr library lncHUB lncRNA Co-Expression
Set type: genes whose expression correlates most with the named gene across public RNA-seq samples
Resource: https://amp.pharm.mssm.edu/lnchub/

Genes (100):
ABHD17C, ANKRD22, ANXA2, AP1S3, ARL5B, B3GNT3, BCL10, BCL2L15, BMAL2, CAPZA1, CARNMT1, CASP10, CASP8, CAST, CD2AP, CDCP1, CGAS, CMPK1, DDX21, DIAPH1, EPHA2, ERO1A, ESCO2, ETS2, F2RL1,
FAM120A, FUT2, FUT3, G3BP1, GALNT3, GALNT4, GJB3, GPRC5A, GSKIP, GTF2E2, IDE, INAVA, IPMK, ITGA2, ITGB4, ITPR3, KCNK1, KCTD9, KIF20B, KLF3, KLF5, LAD1, LCOR, LHFPL5, LIN7C,
MCU, MFHAS1, MLKL, MST1R, MXD1, NAA15, NT5C3A, PARP4, PHLDA2, PI4K2B, PKP3, PLEK2, PLS1, POC1B, POC1B-GALNT4, POF1B, PPP2R2A, PRELID2, PRRG4, PTBP3, RBM41, RNF149, S100A10, SACK1H, SERPINB1,
SERPINB5, SGPP2, SH2D3A, SH2D4A, SH3RF2, SLC25A24, SLC25A43, SLC30A7, SLC35A3, SLK, SMAGP, SMIM15, SQOR, SRPK1, TMOD3, TNFRSF10A, TNFRSF10B, TOP1, TOR4A, UBA6, WDR36, ZBTB7A, ZC3H12A, ZDHHC20, ZNF267

Gene list: TNFRSF10A-AS1
